Drug targets in DrugBank (Homo sapiens), drug, status and target genes

Etacrynic acid (approved): GSTP1, ATP1A1, SLC12A1, LEF1
Ezatiostat (status not stated): GSTP1
Glutathione sulfonic acid (experimental): GSTP1, GSTM4, GSTA1
Hypericin (status not stated): GSTP1, GSTA1
S-(4-BROMOBENZYL)CYSTEINE (experimental): GSTP1
S-(4-nitrobenzyl)glutathione (experimental): GSTP1
S-NONYL-CYSTEINE (experimental): GSTP1
S-Hexylglutathione (experimental): GSTT2, GSTP1, GLO1, HPGDS, GSTM4, GSTA1
Dichloroacetic acid (approved): GSTZ1, PDK1
Isosorbide (approved): GUCY1A1
Nitric Oxide (approved): GUCY1A1, GUCY1B1, NOS3, MT1A, IDO1, GUCY1A2
Nitroglycerin (approved): GUCY1A1, GUCY1B1, NPR1, EGFR
Nitroprusside (approved): GUCY1A1, GUCY1B1, NPR1
Praliciguat (status not stated): GUCY1A1, GUCY1B1
Runcaciguat (status not stated): GUCY1A1, GUCY1B1
Zagociguat (status not stated): GUCY1A1, GUCY1B1
Isosorbide mononitrate (approved): GUCY1A2
Molsidomine (approved): GUCY1A2
Cinaciguat (status not stated): GUCY1B1
Linaclotide (approved): GUCY2C
Plecanatide (approved): GUCY2C, GUCY1A2
Riociguat (approved): GUCY2D, GUCY1A2
Vericiguat (approved): GUCY2D, GUCY1B1
3-Hydroxybutyryl-Coenzyme A (experimental): HADH
S-(N-hydroxy-N-bromophenylcarbamoyl)glutathione (experimental): HAGH
Histidine (nutraceutical): HAL, HARS1, HDC, SLC38A3
(2S)-2-HYDROXYOCTANOIC ACID (status not stated): HAO1
3-(INDOL-3-YL) LACTATE (status not stated): HAO1
3-Decyl-2,5-Dioxo-4-Hydroxy-3-Pyrroline (status not stated): HAO1
4-Carboxy-5-(1-Pentyl)Hexylsulfanyl-1,2,3-Triazole (status not stated): HAO1
5-(dodecylthio)-1H-1,2,3-triazole-4-carboxylic acid (status not stated): HAO1
Benzoylformic Acid (status not stated): HAO1
Lumasiran (approved): HAO1
N-sulfo-flavin mononucleotide (status not stated): HAO1
Phenylpyruvic acid (status not stated): HAO1
(2S)-2-{[3-(3-aminophenyl)imidazo[1,2-b]pyridazin-6-yl]amino}-3-methylbutan-1-ol (experimental): HASPIN
3-(3-aminophenyl)-N-(3-chlorophenyl)pyrazolo[1,5-a]pyrimidin-5-amine (experimental): HASPIN
H-89 (experimental): HASPIN, EIF2AK2, PKIA, PRKACA
2,2-Dimethylbutyrate (status not stated): HBA2
2,6-dicarboxynaphthalene (experimental): HBA2, HBB
